Cardiac myosin (MYBPC3)
Therapeutic Target Database, clinical trial target

Gene: MYBPC3
Synonyms: Myosinbinding protein C, cardiactype; Myosin-binding protein C, cardiac-type; Cprotein, cardiac muscle isoform; Cardiac MyBPC; Cardiac MyBP-C; C-protein, cardiac muscle isoform
Class: Immunoglobulin
Function: In vitro it binds MHC, F-actin and native thin filaments, and modifies the activity of actin-activated myosin ATPase. It may modulate muscle contraction or may play a more structural role. Thick filament-associated protein located in the crossbridge region of vertebrate striated muscle a bands.

Drugs by highest clinical status
Phase 3: Omecamtiv mecarbil (modulator); Aficamten
